Organism: Drosophila melanogaster
Source: Gene Ontology annotations
Aspect: cellular component
Evidence codes: IBA biological aspect of ancestor; IDA direct assay; IEA electronic annotation; NAS non-traceable author statement

Genes annotated directly (3):
- RpS12 (Ribosomal protein S12): part of, IDA PMID:29316439
- RpS18 (Ribosomal protein S18): part of, IBA
- RpS20 (Ribosomal protein S20): part of, NAS PMID:9373141; IEA

Genes annotated directly: part of, IEA (11):
mRpS2, mRpS29, RpS15, RpS2, RpS23, RpS3, RpS5a, RpS5b, RpS9, sta, tko

Further genes annotated to more specific terms (55):
RpS26, RpS30, RpS21, mRpS22, RpS4, RpS14a, mRpS24, mRpS11, RpS17, mRpS31, mRpS17, mRpS6, RpS19b, RpS10b, RpS7, RpS13, mRpS5, RpS19a, RpS14b, bonsai, RpS10a, mRpS35, RpS28a, RpS27A, mRpS14,
RpS28-like, RpS11, mt:srRNA, mRpS33, mRpS34, mRpS28, mRpS26, CG4882, RpS25, mRpS23, RpS24, RpS29, mRpS21, mRpS18C, RpS3A, RpS28b, RpS16, RpS15Ab, RpS15Aa, mRpS16, mRpS25, RpS6, mRpS7, mRpS18B, RpS8,
mRpS10, mRpS9, RpS27, mRpS18A, mRpS30

GO term: small ribosomal subunit
The smaller of the two subunits of a ribosome.
Identifier: GO:0015935
Synonyms: ribosomal small subunit
Parent terms: is a ribosomal subunit
Child terms with annotated genes: organellar small ribosomal subunit (30); cytosolic small ribosomal subunit (39)
